microRNA set: apolipoprotein receptor binding (GO:0034190)
Species: Mus musculus
Database: miEAA, GO Annotations indirect mature

microRNAs (10):
- mmu-miR-124-3p
- mmu-miR-17-5p
- mmu-miR-181a-5p
- mmu-miR-301b-3p
- mmu-miR-30e-5p
- mmu-miR-324-3p
- mmu-miR-340-5p
- mmu-miR-34b-5p
- mmu-miR-425-5p
- mmu-miR-9-5p
